Phenotype: tail spike variant
Species: Caenorhabditis elegans
Database: WormBase phenotype annotations
Description: Any variation in the structure or appearance of the thin cuticle specialization found at the extreme posterior end of the tail compared to control.
Identifier: WBPhenotype:0000968
Parent terms: is a tail morphology variant; is a extracellular component phenotype
Child terms with annotated genes: hermaphrodite tail spike variant (5)

Genes whose perturbation gives this phenotype (1):
- T28D6.4 (Nephrocystin 3-like N-terminal domain-containing protein): (allele) WB:WBVar00249948

Further genes annotated to more specific terms (5):
eff-1 egl-27 oac-48 T23G4.128 tlp-1
